Islet amyloid polypeptide (IAPP)
Therapeutic Target Database, clinical trial target

Gene: IAPP
Synonyms: Insulinoma amyloid peptide; IAPP; Diabetes-associated peptide; Amylin
Function: Selectively inhibits insulin-stimulated glucose utilization and glycogen deposition in muscle, while not affecting adipocyte glucose metabolism.

Drugs by highest clinical status
Phase 1: LY 3541105
